EOMES-19796622 (part 1 of 2)
Mus musculus, Enrichr library ESCAPE

Study: PMID:19796622
Set type: gene sets from embryonic stem cell studies: binding targets, perturbation responses, interactions and screen hits
Resource: http://www.maayanlab.net/ESCAPE/

Up-regulated or higher (1720):
1600014C23Rik, 1700003E16Rik, 1700016G22Rik, 1700016J18Rik, 1700022F17Rik, 1700027A07Rik, 1700030J22Rik, 1700034H15Rik, 1700037C18Rik, 1700038P13Rik, 1700088E04Rik, 1700095B10Rik, 1700109G15Rik, 1810010H24Rik, 1810019D21Rik, 1810053B23Rik, 2200002D01Rik, 2200002J24Rik, 2210416O15Rik, 2300002M23Rik, 2310008N11Rik, 2310030G06Rik, 2310065F04Rik, 2410004I01Rik, 2500004C02Rik,
2610035D17Rik, 2810032G03Rik, 2900005J15Rik, 2900022M12Rik, 2900041M22Rik, 2900052L18Rik, 3830403N18Rik, 3830432H09Rik, 4831426I19RIK, 4833418N02Rik, 4833432E10Rik, 4833445I07Rik, 4921513D11RIK, 4921533I20Rik, 4930412M03Rik, 4930421J07Rik, 4930423K06Rik, 4930426I24Rik, 4930429H19Rik, 4930522L14Rik, 4930523C07Rik, 4932416J16Rik, 4933405L10Rik, 4933407I18Rik, 4933424G06Rik,
4933428G20Rik, 4933431E20Rik, 5031425E22Rik, 5031439G07Rik, 5430400D12Rik, 5730510P18Rik, 5830409B07Rik, 5830426C09Rik, 5830433I10Rik, 5830448L01Rik, 6230400D17Rik, 6330403L08Rik, 6430548M08Rik, 6430571L13Rik, 8030474K03Rik, 8430408J09Rik, 8430425A16Rik, 9030619P08Rik, 9130230L23Rik, 9430078G10Rik, 9430088F21Rik, 9530039L23Rik, 9630013K17Rik, 9930038K12RIK, A230048O21Rik,
A2m, A430033K04Rik, A430057M04Rik, A430108G06Rik, A4galt, A630044M17Rik, A630052C17Rik, A730018C14Rik, A730054J21Rik, A830039N20Rik, AA619741, AA986860, Abca5, Abca7, Abcc12, Abcg4, Abhd14b, Abhd2, Abtb2, Acap1, Acbd4, Ackr3, Acot2, Acp3, Acp7,
Acss2, Adam15, Adam19, Adamts3, Adamts4, Adamts7, Adamts8, Adap2, Adcy5, Add2, Adgrf5, Adgrg1, Adgrg6, Adh7, Adm, Adora1, Adora2a, Adpgk, Adra2a, Adra2b, Adrb1, Adss1, Aebp2, Afap1, Afap1l1,
Afap1l2, Aff1, Afmid, Aggf1, Agpat3, Agrp, Ahnak, Ahnak2, Ahsg, AI836003, Airn, Ak1, Akap17b, Akap5, Akna, Akt1, Alcam, Aldh1a2, Aldh1a3, Aldh1l1, Alox8, Aloxe3, Amer3, Amhr2, Amigo3,
Amot, Anapc2, Ank1, Ankrd2, Ankrd33b, Ankrd9, Anks6, Ano5, Aoc2, Aoc3, Aox1, Ap1m1, Ap2m1, Ap3s1, Apcdd1, Aph1b, Apln, Apobr, Apon, Aprt, Aqp2, Aqp3, Aqp7, Arap1, Arhgap20,
Arhgap21, Arhgap22, Arhgap27, Arhgap42, Arhgap9, Arhgef1, Arhgef5, Arhgef6, Arid3a, Arid5a, Arl4d, Arl5c, Arl8a, Armc2, Arpin, Arrdc5, Arsa, Arsi, Art4, Dok1, As3mt, Asah2, Asb16, Ascl2, Asgr2, Bnc1,
Aspg, Ass1, Atf3, Atf5, Atg16l2, Atg4c, Atn1, Atoh8, Atp2a1, Atp6v1c2, Atp8a1, Atp9a, Atrx, Atxn10, AU015836, AU018091, AU035318, Axin2, AY074887, B230119M05Rik, B3gat2, B3gnt4, B3gnt8, B4galt1, B930001P03Rik,
Bace2, Bahd1, Baiap2l1, Baiap2l2, Baiap3, Banf2, Barx1, Batf, Batf3, Bbof1, Bbx, BC016579, BC017647, BC022687, BC022960, BC023829, BC027072, BC034090, BC039966, BC043934, BC051142, BC053393, BC057022, BC089491, Bcl2l2,
Bcl6, Bcl9l, Bend7, Bex1, Bex3, Bhmt2, Bicc1, Blk, Blvra, Bmal2, Bmi1, Bmp1, Bmp2, Bmp2k, Bmp4, Bmp7, Bmp8a, Bmp8b, Bmper, Brd1, Brip1, Brwd1, Btbd19, Btbd8, Btg3,
Btn1a1, Btnl1, C030018P15Rik, C130021I20Rik, C130023O10Rik, C130040N14Rik, C130075A20Rik, C130081A10Rik, C1ql3, C1qtnf12, C1qtnf6, C1qtnf9, C1rl, C230062I16Rik, C2cd2l, C2cd4c, C430045I18Rik, C77370, C77484, C77905, Cables1, Cacna1a, Cacna1c, Cacng4, Cadm4,
Calcoco2, Calhm2, Caly, Cand2, Capn15, Capn6, Card10, Caskin1, Caskin2, Casp9, Casr, Cast, Casz1, Cbfa2t3, Cbx8, Ccdc148, Ccdc33, Ccdc73, Cchcr1, Ccl17, Ccn1, Ccn4, Ccne2, Ccr7, Cd109,
Cd163, Cd2, Cd24a, Cd40, Cd52, Cd55, Cd55b, Cd59a, Cd63, Cd7, Cd82, Cd83, Cd9, Cd96, Cd99l2, Cda, Cdan1, Cdc42ep1, Cdc42ep2, Cdh11, Cdk14, Cdkl1, Cdkn2a, Cdx2, Ceacam13,
Cebpa, Cebpb, Cela1, Cemip2, Cep85l, Cers2, Cetn4, Cfap119, Cfap126, Cfap157, Cfap299, Cfap418, Cfap90, Cfc1, Cfh, Ch25h, Chad, Chdh, Chi3l1, Chpt1, Chrna4, Chrnb1, Chst11, Chst12, Chst14,
Chst2, Chst8, Chsy3, Cib2, Cidea, Ciita, Cilp, Cimip3, Cimip4, Cited1, Cited4, Clcn5, Clec2l, Clic3, Clic4, Clic5, Clmn, Cln6, Cmtm3, Cmtm7, Cmtm8, Cnbd2, Cnnm4, Cnst, Col11a2,
Col17a1, Col20a1, Col23a1, Col27a1, Col5a1, Col5a3, Col9a1, Colec11, Copz2, Cotl1, Coxfa4l2, Coxfa4l3, Cpa2, Cpeb2, Cpeb4, Cplane1, Cplx3, Cpne2, Cpped1, Cpt1b, Cpxm2, Crat, Crb2, Creb3l1, Creb3l2,
Crebl2, Crem, Crim1, Crisp4, Crlf2, Crot, Crybb2, Cryga, Crygb, Crygc, Crygd, Cryge, Crygf, Csf1, Csf3r, Cst3, Ct45a, Gip, Ctdsp1, Ctdsp2, Ctla2a, Ctnnal1, Ctsh, Ctsz, Ctxn1, Cuedc1,
Cux2, Cx3cl1, Cxcl10, Cxcl11, Cxcl14, Cxcl5, Cyb561a3, Cyba, Cygb, Ahrr, Cyp1a2, Cyp1b1, Cyp26a1, Cyp27a1, Cyp2c70, Cystm1, D130076A03Rik, D230022J07Rik, D230046O15Rik, D630024D03Rik, D630036G22Rik, D630039A03Rik, D630045J12Rik, D730003K21Rik, D7Zem2,
D830013H23Rik, D830030K20Rik, Daam2, Dapk2, Dcaf10, Dcxr, Ddah1, Ddx54, Dennd2b, Dgat2, Dgcr8, Dgka, Dglucy, Dhh, Dip2a, Diras2, Dixdc1, Dkkl1, Dleu2, Dlg5, Dll4, Dlx1as, Dlx3, Dmgdh, Dmkn,
Dmrt2, Dmrta2, Dnaaf19, Dnah2, Dnajb2, Dnajc18, Dnase1, Dner, Dock8, Dpf3, Drp2, Dpysl3, Dpysl4, Dram1, Drc1, Drd5, Dsc2, Dspp, Dtnbp1, Dusp10, Dusp16, Dusp8, Dynlt3, Dysf, Dzip1l,
E030013I19Rik, E030042N06Rik, E030047P09Rik, E130018N17Rik, E230012P03, E330022O07, Eaf2, Ebf2, Echdc2, Eci3, Ecscr, Ednra, Efcab10, Efemp2, Efhd2, Efna1, Efna3, Efna4, Efnb3, EG620532, EG639418, Ehd1, Eif4e3, Elapor1, Elf2,
Elf3, Elf5, Elfn1, Elovl7, Emx1, Endou, Eng, Enkur, Enpp4, Entpd2, Entpd3, Entpd7, Entrep1, Eomes, Epb41l4b, Ephb2, Ephb3, Ephb4, Eps8l2, Erbb3, Erg, Errfi1, Esrra, Esx1, Ets1,
Ets2, Eva1c, Exoc3l2, Extl1, Eya2, Fabp3, Fabp4, Fads6, Fam110c, Fam151b, Fam161a, Fam161b, Fam163a, Fam171a1, Fam177a, Fam181a, Fam181b, Fam209, Fam246a, Fam24b, Fam53b, Fam81a, Fam89a, Fancd2os, Farp2,
Fasl, Fbxl2, Fbxl8, Fbxo24, Fbxo27, Fbxw13, Fcgr3, Fgd1, Fgd5, Fgd6, Fgf10, Fgf3, Fgf5, Fgf8, Fgfr2, Fgfr4, Fhdc1, Fhip1a, Fhl1, Fhl2, Fhod1, Firre, Flacc1, Flnb, Flnc,
Flrt1, Flvcr2, Fndc3b, Fndc5, Fos, Fosl1, Fosl2, Foxa2, Foxc2, Foxf2, Foxg1, Foxj3, Foxl2, Foxo4, Foxq1, Frey1, Frk, Frmd6, Frmpd1, Frs2, Frzb, Fscn1, Fst, Fstl3, G730013B05Rik,
Gaa, Gabarapl1, Gadd45b, Galk1, Galnt10, Galnt16, Galnt6, Galr3, Gas6, Gast, Gata1, Gata2, Gata3, Gata4, Gata6, Gca, Gch1, Gchfr, Gcm2, Rgs16, Gdf10, Gdf5, Gdpd3, Gfi1b, Ggt6,
Ggt7, Ggta1, Gja4, Gjb2, Gjb3, Gjb4, Gjb5, Gli1, Glipr2, Glis1, Glis3, Glod5, Glrx, Gltp, Gm11346, Gm12680, GM1387, Gm15417, GM1592, Gm16853, GM1713, Gm20558, Gm38414, Gm5069, Gm5190,
Gm5785, GM799, Gm807, Gmfg, Gmip, Gmnn, Gnao1, Gnb4, Gng2, Gng7, Gnrh1, Gpat3, Gpr146, Gpr162, Gpr20, Gpr37l1, Gprasp3, Gprc5c, Gpx3, Gpx4, Gramd1a, Gramd2a, Gramd4, Greb1, Grhl1,
Grhl3, Grid1, Grik3, Grin3b, Grip2, Grk3, Gsc, Gsdma2, Gsn, Gss, Gsta1, Gsta2, Gstm1, Gstm2, Gstm3, Gstm5, Gstm6, Gucd1, Gucy1a1, Gzmd, Gzmm, Gzmn, Haao, Hand1, Hapln3,
Hbb-bh1, Hbq1a, Hdac6, Hdhd3, Hebp1, Hebp2, Helz, Hesx1, Heyl, Hgd, Hgsnat, Hhipl1, Hic2, Hip1, Hip1r, Hipk3, Hk1, Hkdc1, Hlx, Hmgb3, Hmmr, Hmx1, Cpd, Hopx, Hoxc13,
Hoxc6, Hoxd8, Hs3st1, Hs3st3b1, Hs3st6, Hs6st1, Hs6st2, Hsd17b7, Hsdl1, Hsh2d, Hspa2, Hspb2, Hspb8, Htr1d, Htr5b, Htra1, I730030J21Rik, Icam4, Id2, Ido2, Ier3, Igf2os, Igfbp1, Igfbp5, Igkv4-92,
Igll1, Ihh, Iho1, Ikzf4, Il10rb, Il17rb, Il2rb, Il34, Il4i1, Inafm1, Inafm2, Inpp4a, Insyn1, Iqcf1, Iqcf3, Iqsec1, Irak2, Irx3, Irx4, Isl2, Ism1, Isoc2b, Isx, Itga11, Itga2b,
Itga7, Itga8, Itgb2, Itih5, Itpkb, Jak3, Jakmip1, Jaml, Jcad, Jph2, Jph3, Kalrn, Kazald1, Kazn, Kcnc2, Kcnc4, Kcnd1, Elk3, Kcnj10, Kcnj12, Kcnj4, Kcnk6, Kcnmb4os2, Kcnn1, Kcnq1ot1,
Kctd1, Kctd10, Kctd15, Kctd18, Kctd19, Kctd7, Kif17, Kif26b, Kitl, Kl, Klf14, Klf6, Klhl13, Klhl29, Klhl42, Klhl6, Klk10, Klk1b11, Klk1b22, Klk7, Krt15, Krt16, Krt17, Krt18, Krt19,
Krt28, Krt42, Krt79, Krt8, Krt9, Krtcap2, Lag3, Lama2, Lama3, Lama5, Lamc1, Large2, Lats2, Lax1, Lbhd2, Lck, Lclat1, Lcp2, Lct, Ldlrap1, Leng9, Letmd1, Lgals1, Lgals12, Lgals9,
Lgi2, Lgmn, Lhfpl1, Lhfpl2, Lhx1, Lhx4, Lhx9, Liat1, Lif, Litaf, Lix1, Lix1l, Llgl2, Lman1l, Lmcd1, Lmo1, LOC546296, LOC640739, LOC665678, Lonrf1, Loxl4, Lpar3, Lpgat1, Lrch3, Lrcol1,
Lrp3, Lrp4, Lrp5, Lrr1, Lrrc15, Lrrc41, Lrrc73, Lrrc8e, Lrrfip1, Lrrn4cl, Lta, Ltb4r1, Ltb4r2, Ltc4s, Ltk, Lurap1, Lxn, Ly6a, Ly6c2, Ly6g6e, Lyn, Lypd1, Lypd3, M1ap, Maff,
Magea9, Magec2, Magt1, Man2a2, Mansc1, Mansc4, Map3k14, Map3k5, Map3k6, Mapk8ip2, Mapre3, Mark4, Masp1, Mast2, Matn3, Mbnl3, Mdga1, Med12, Meig1, Meltf, Mesd, Mesp1, Mest, Mettl24, Mex3b,
Mfge8, Mfsd2a, Mfsd2b, Mgarp, Mgat4b, Mid2, Mideas, Miox, Mipol1, Mir100hg, Mir142hg, Mir22hg, Mir503hg, Mmp15, Mmp9, Mob3c, Mobp, Mok, Morc4, Morn5, Mospd4, Mpc1, Mppe1, Mpped1, Mpped2,
Mpst, Mpzl2, Mrpl23, Mrtfa, Msrb3, Mst1r, Msx2, Mt1, Mtarc1, Psap, Mvp, Mycl, Myd88, Myh9, Myl2, Myo1a, Myo1h, Myo5b, Myo7a, Myocd, Myoz1, Myoz3, N4bp2, Naaa, Naga,
Nags, Nanog, Narf, Nat14, Ncbp3, Ncmap, Ndrg1, Ndufa3, Neat1, Nedd9, Nefl, Nek5, Nek6, Nemp1, Neu3, Neurl1a, Neurl2, Neurog2, Nexn, Nfatc1, Nfe2l3, Nfil3, Nfkb2, Nfkbil1, Nfkbiz,
Ngef, Nhlrc3, Nicol1, Ninj2, Ninl, Nipal1, Nkain4, Nkx1-1, Nkx3-1, Nkx6-3, Nlgn2, Nlrc3, Nlrp4e, Nlrx1, Nme2, Nme5, Nod2, Nol4l, Notch1, Npc1, Nppa, Nppb, Npr2, Npr3, Nptxr,
Nr1h3, Nrarp, Nrk, Nrp2, Ntn1, Ntn3, Nuak1, Nudt16l2, Nudt17, Nudt18, Nup62, Nup62cl, Nxpe3, Nxpe4, Oas1a, Oas1b, Oas1d, Oas1g, Ogt, Oplah, Opn3, Opn4, Or10d4b, Or13g1, Or2t45,
Or4d6, Or4f6, Or51i2, Or52e2, Or5g25, Or6d12, Or7g18, Osbpl7, Osmr, Ostm1, Otop2, Otor, Ovgp1, Oxct2b, P2rx4, P2ry12, P3h2, Pak1ip1, Palm, Pappa, Papss2, Pard6b, Parm1, Parp3, Parp4,
Pawr, Pbp2, Pbxip1, Pcbd1, Pcdh12, Pcdh7, Pcdh8, Pcolce, Pcsk1n, Pde10a, Pde1c, Pdgfa, Pdgfrb, Pdhx, Pdlim4, Pdpn, Pdxp, Pdzd7, Pdzk1, Pdzk1ip1, Peg10, Pepf, Per2, Pfkfb2, Pfkfb4,
Pgam2, Pgap6, Phc2, Phf19, Phkg1, Phlpp1, Pianp, Pibf1, Pierce1, Pik3c2a, Pik3cb, Pik3cd, Pik3r3, Pim1, Pink1, Pinlyp, Pip5kl1, Pitpnm1, Pitx1, Pkd1l3, Pkd2l1, Pla2g12a, Pla2g12b, Pla2g4e, Pla2g7,
Plaur, Plb1, Plbd1, Pld2, Plekhg3, Plekhg4, Plekhh3, Plekhm1, Plekhm2, Plet1, Plin2, Plpp5, Plvap, Plxna2, Pmvk, Pnma8a, Pnma8b, Podn, Podxl, Poln, Rbp7, Pom121, Ppara, Pparg, Ppl,
Ppnr, Ppp1r16b, Ppp1r1b, Ppp1r3b, Ppp1r42, Ppp2r2c, Prag1, Pramel6, Prdm6, Prdm8, Prg4, Prickle3, Prkaa2, Prkag1, Prkar1b, Prkcq, Prkd1, Prl8a9, Prnd, Prob1, Procr, Proser2, Prps1, Prr33, Prr9,
Prrt1, Prrt4, Prss35, Prss38, Prss41, Psca, Psen2, Psors1c2, Ptafr, Ptgdr, Ptger2, Pgf, Ptgr1, Ptgr3, Ptgs2, Pth1r, Ptprb, Ptpre, Ptprjos1, Pvalb, Pvr, Pwwp3b, Pxylp1, Pygl, Pygo1,
Qki, Rab11fip1, Rab11fip5, Rab18, Rab20, Rab26, Rab27a, Rab32, Rab34, Rac3, Rai1, Ralgds, Rapgef4, Rapgefl1, Rapsn, Rasa3, Rasa4, Rasal1, Rasd1, Rasgef1a, Rasgef1b, Rassf8, Rbm43, Rbm46, Rbm47,
Rbms1, Rbp1, Rcan1, Rdh10, Reck, Reep1, Reg1, Relb, Rell1, Relt, Rflna, Rflnb, Rgmb, Rgn, Rgs14, Rgs3, Rgs5, Rhob, Rhod, Rhof, Rhou, Rhox4a, Rhox4c, Rhox4d, Rhox4g,
Rhox5, Rhox6, Rhox9, Rhpn1, Rhpn2, Riiad1, Rilp, Rilpl2, Rims1, Rin3, Ripor1, Rln1, Rnd1, Rnf128, Rnf133, Rnf135, Rnf144b, Rnf182, Rnf19b, Rnf213, Rnf222, Rnf223, Rnpep, Rock2, Ropn1l,
RP23-195K8.6, RP23-233B9.8, RP23-336F11.32, RP23-394O9.3, Rpia, Rps27a, Rps6ka6, Rps6kl1, Rrbp1, Rreb1, Rsph10b, Rsph9, Rtl1, Rtl5, Rtn4rl1, Runx1, Runx2, Rxra, S100a1, S100a10, S100a13, S100a3, S100a6, Saa2, Saa3,
Sack1e, Sacs, Samd14, Samd5, Samd8, Sars1, Sash3, Satb2, Sbk3, Sbsn, Scarb1, Scarb2, Scd1, Scd2, Scel, Scly, Scmh1, Scn1b, Scn4b, Scrn3, Scube2, Scube3, Sdc3, Sec14l1, Selenbp2,
Selenom, Sema3f, Sema4f, Serp2, Spic, Serpinb8, Sfmbt2, Sfrp5, Sfxn4, Sgce, Sgcg, Sgo2b, Sgsh, Sh2b2, Sh2d3c, Sh2d5, Sh3bp1, Sh3bp5, Sh3tc1, Shank1, Shbg, Shcbp1l, She, Shisa4, SIGLEC5,
Sik1, Sirt4, Six2, Slamf9, Slc11a1, Slc12a9, Slc15a2, Slc15a3, Slc16a5, Slc16a9, Slc17a2, Slc17a7, Slc19a3, Slc22a13b, Slc22a15, Slc22a4, Slc24a1, Slc25a18, Slc25a2, Slc25a21, Slc25a23, Slc25a4, Slc25a41, Slc25a43, Slc25a51,
Slc26a11, Slc27a3, Slc2a3, Slc2a6, Slc30a2, Slc30a3, Slc35g1, Slc35g2, Slc36a1, Slc36a2, Slc37a2, Slc37a4, Sat2, Slc38a7, Slc39a12, Slc39a3, Slc39a4, Slc3a1, Slc41a2, Slc44a1, Slc44a4, Slc45a2, Slc45a3, Slc49a3, Slc4a8,
Slc50a1, Slc5a1, Slc5a3, Slc5a5, Slc60a2-ps1, Slc7a6, Slc7a9, Slc9a6, Slco2a1, Smad3, Smad6, Smim48, Smoc1, Smoc2, Smpd3, Smpdl3a, Smurf1, Snai1, Snx10, Snx21, Snx33, Snx7, Sobp, Socs1, Socs7,
Sorbs1, Sorl1, Sowahb, Sox10, Sox21, Sox6os, Sox9, Spaca4, Spag9, Spata2l, Spata31d1e, Specc1, Sphk1, Spin2c, Spink2, Spire1, Spo11, Spsb2, Spty2d1, Src, Srebf2, Srr, Srrm4os, Sspo, St6galnac2,
St6galnac4, St8sia1, St8sia2, St8sia5, Stac3, Stard10, Stard8, Stim2, Stk4, Stpg1, Stra6l, Stx11, Stxbp1, Sult2b1, Suox, Syde1, Syde2, Sync, Synpo2l, Sys1, Syt13, Sytl3, Tab3, Tac2, Tacr2,
Tafa3, Tagln2, Tatdn2, Tbc1d24, Tbc1d8, Tbc1d9b, Tbkbp1, Tbx18, Tbx2, Tbx21, Tbx3, Tceal5, Tceal7, Tceal9, Tcp10c, Tcpm1, Tdpoz1, Tdrd5, Tead1, Tead4, Tesc, Tex15, Tex26, Tfap2c, Tfcp2l1,
Tfpi, Tfr2, Tgfa, Tgfb1, Tgfbr2, Tgfbr3, Them5, Ticam1, Tinagl1, Tjp3, Tlcd2, Tlcd5, Tle2, Tle3, Tle6, Tm4sf5, Tmbim1, Tmem106a, Tmem117, Tmem144, Tmem198, Tmem243, Tmem25, Tmem37, Tmem40,
Tmem50b, Tmem51, Tmem53, Tmem62, Tmem64, Tmem82, Tmod4, Tmprss2, Tmt1b, Tnc, Tnf, Tnfaip8l1, Tnfrsf13c, Tnip1, Tnni2, Tnni3, Tnnt1, Tnnt2, Tnnt3, Tnrc18, Lcp1, Tph1, Tpm3, Tppp, Tpst2,
Traf1, Treml4, Trim46, Trim54, Triml2, Trip10, Trp53inp2, Trp53rkb, Trpm6, Trpv4, Tsc22d1, Tsc22d3, Tshz1, Tspan1, Tspan12, Tspan18, Ttc28, Ttc7, Ttc9b, Ttll3, Tuba8, Tubb6, Tulp2, Tusc3, Uap1l1,
Ubash3b, Ube2h, Ube2l6, Ube2ql1, Ubqln2, Ucp3, Uhrf2, Ulk1, Unc13d, Unc93b1, Unkl, Upp1, Urgcp, Usp24, Usp29, Usp3, Usp43, Usp53, Vangl1, Vax2, Vcan, Vcp, Vdr, Vegfa, Vezf1,
Vhl, Vim, Vit, Vldlr, Vmn1r174, Vmn1r208, Vnn1, Vpreb1a, Vpreb1b, Vps37b, Vps37c, Vps37d, Vstm2b, Vwa5b1, Wdfy4, Wdr45, Wdr76, Wfdc10, Wfdc2, Wfikkn1, Wfikkn2, Wfs1, Wnk2, Wnk3, Wnk4,
Wnt10a, Wnt11, Wnt3, Wnt5b, Wnt6, Wnt7a, Wnt7b, Wnt9b, Wscd2, Wwc2, Xaf1, Xlr5a, Xpnpep2, Zbtb10, Zbtb39, Zbtb4, Zbtb44, Zbtb46, Zbtb7b, Zc3hav1, Zc3hav1l, Zeb1, Zfp109, Zfp202, Zfp276,
Zfp318, Zfp383, Zfp607b, Zfp641, Zfp703, Zfp710, Zfp781a, Zfp811, Zfp9, Zfpm1, Zhx3, Zim1, Zim2, Zmynd10, Znhit6, Znrf1, Znrf4, Zyg11a

Down-regulated or lower (2109):
Adgrb3, Slc38a5, Fthl17e, Or10a5, Rasgef1c, Cyp3a13, A430042E23Rik, Proc, 4930519D14Rik, Fbp1, Slc35f4, Hspb3, Ctf2, Kng2, Igf2bp2, Cdkl3, Camk1d, Trh, Mfsd6, Hoxaas2, Lamc2, Aff3, Fggy, Lrch2, Tsga8,
Pon2, Osm, Gm5606, Spry4, Gfra3, Chgb, C330026N13Rik, Zfp521, Fhad1, Ccdc136, Gulp1, Gm5468, B430319G15Rik, Grp, Slc16a7, Arxes1, Scg3, P2rx2, Map2, Bicd1, Zfhx2, Crisp1, 9930014A18Rik, Adh4, Zc3h6,
Gm4890, 2700033N17Rik, Rnls, Akr1cl, Nmnat2, Ttpa, Trim43b, Slc27a2, Txlng, Fxyd4, Zfp719, Upb1, 4732423E21Rik, Chst10, Or5p60, Hal, Rfx6, LOC380994, Slitrk5, Dtna, Nat8, Sfrp1, Ms4a6d, Wnt5a, Fgf17,
Ccdc112, Spata22, Ccser1, Setbp1, Pax6, Lamtor2, Liph, Col9a2, Gbp2, S100a7l2, Mgmt, Cldn5, Jph4, Cobl, Vstm2l, Cgn, Tpo, Slco1b2, Plaat1, Timp4, Papolb, Izumo2, 2810459M11Rik, Ubxn2a, V1RA3,
AU018797, Cryba1, Bmpr1b, Map1b, Epha7, Rabgap1l, Ppbp, Slc26a4, Gm16489, Rnd2, 3100002H09Rik, Pgcka1, Fgf1, Tspan6, G2e3, Ephx2, Trim2, Marveld2, Etv4, Gtf2a1l, Clps, Castor2, Lrp2, 5031410I06Rik, Defb30,
Marcks, Atp1b2, Has2, E330010L02Rik, Igsf9, Dbn1, Igkv4-90, Dstn, AI854703, E430024C06RIK, Gcnt3, Plxna3, Ica1l, Ooep, A430060F13Rik, Spats1, Myo1f, Alyreffm2, Tapbpl, Mir205hg, 6720468P15Rik, Casp4, Bdnf, Akap9, Ric3,
Pdgfc, Pcsk9, Acta1, Fam111a, Cphx1, ABP1, Rprm, Asxl3, Cyp3a41b, Msrb2, Myrf, 1810062G17Rik, Wdr20rt, Slc26a1, Cnga3, Svet1, GM1291, Pcyt1b, Patl2, Ldb3, Slc15a1, Arhgef19, Hhip, Nrxn1, Myh4,
Kdm3a, Kcnab2, Mirt1, Tdpoz5, Or1e17, Mtss1, Usp9y, Vwf, Dock5, Plppr4, Gprasp1, Platr28, Edn2, Ccdc177, Zswim6, Tdpoz8, Zfp217, GM3120, Cfi, Zkscan2, Crmp1, LOC677600, Asb17os, C630004L07Rik, Sp5,
Meis2, Zar1, Xlr3a, Ca14, Aard, Vwde, Il1r2, Adam4, Tmem89, Fn1, Col13a1, B3galt1, Or1e1, D2Ertd168e, Sulf1, Ccdc166, AF067063, Chn2, Ngb, Cacna2d2, Psmb10, Mylpf, Zmat4, Crb3, Lama4,
2410152P15Rik, Piwil2, Or7e165, Lkaaear1, Dse, Nav1, Kbtbd6, Elmo1, Dnah11, Slc37a1, Adgrd1, Tmem92, Ugt8a, Nkx6-2, Mcoln3, BC020535, Exoc3l, Adipoq, Gm867, 2310040G24Rik, Kctd8, Ildr2, Sclt1, 1700063H04Rik, Tcerg1l
